Organism: Schizosaccharomyces pombe
Source: PomBase single-locus phenotype annotations

Genes whose perturbation gives this phenotype (1):
- sod1 (superoxide dismutase Sod1): sod1delta (deletion, cell growth assay) PMID:12073089

Phenotype: growth auxotrophic for lysine and methionine
Auxotrophy in which a cell is unable to synthesize lysine or methionine, and therefore requires lysine and methionine in the medium for vegetative cell growth.
Identifier: FYPO:0001754
Synonyms: growth auxotrophic for lysine and methionine during vegetative growth; lysine and methionine auxotrophy
Parent terms: is a growth auxotrophic for lysine; is a growth auxotrophic for methionine
